# Liver_Yang05_16genes

Organism: Homo sapiens
Source: GeneSigDB
Tissue: Liver
Study organism: Human
Platform: affy_U133Plus2
Source paper: PMID 15796909, Table11

Table 1 A list of 16 genes obtained from our integrative genomics targets identification procedure The ??p value?? is Welch's t test statistics of each gene to indicate that the expression level of these genes in liver tumor tissues are statistically significantly higher than in non-tumor liver tissues. The ??up-folds?? is the mean of HCC/normal liver signal ratio generated from Affymetrix oligonucleotide microarray analysis of RNA samples prepared from 10 HCC and 2 normal human liver tissues as described in Materials and methods.

Genes (16):
- BUB1 (BUB1 mitotic checkpoint serine/threonine kinase)
- CCN4 (cellular communication network factor 4)
- CDC25B (cell division cycle 25B)
- DMAP1 (DNA methyltransferase 1 associated protein 1)
- HMMR (hyaluronan mediated motility receptor)
- KIR2DL4 (killer cell immunoglobulin like receptor, two Ig domains and long cytoplasmic tail 4)
- MYH7 (myosin heavy chain 7)
- MZT1 (mitotic spindle organizing protein 1)
- NEK2 (NIMA related kinase 2)
- NUF2 (NUF2 component of NDC80 kinetochore complex)
- PATJ (PATJ crumbs cell polarity complex component)
- PTTG1 (PTTG1 regulator of sister chromatid separation, securin)
- SH2B3 (SH2B adaptor protein 3)
- TCIM (transcriptional and immune response regulator)
- TPX2 (TPX2 microtubule nucleation factor)
- TROAP (trophinin associated protein)
